microRNA set: NR1I2
Species: Homo sapiens
Database: miEAA, miRTarBase mature

microRNAs (6):
hsa-let-7a-5p, hsa-miR-148a-3p, hsa-miR-16-5p, hsa-miR-18a-5p, hsa-miR-30c-1-3p, hsa-miR-615-3p
